Leukemia, Acute Megakaryocytic_Megakaryocyte_GSE2433
Homo sapiens, Harmonizome dataset GEO Signatures of Differentially Expressed Genes for Diseases

Study: GSE2433
Link: http://www.ncbi.nlm.nih.gov/geo/query/acc.cgi?acc=GSE2433
Set type: disease perturbation
Association: gene-disease associations by differential expression of gene following disease perturbation
Measurement: gene expression by microarray

Increased expression (300):
PGM1 RPL18A RPL26 METTL5 CLNS1A DDX19B RPS14 RPL7A RPS11 NOP53 RPS7 RPL28 SLC4A4 RPL38 PCDH18 EEF1B2 LPAR3 FBXL20 PCDHB5 TDP1 PHF13 HHAT TOP2B RPL7 KARS1
SLC4A9 TMUB1 MTHFS DIP2A GDF3 APLP1 RPS10 RPS5 DYRK1B RPL10A EEF1A1 FRS3 RPS23 TXNRD3 NACA RPS15 ARK2C TRPM5 RPS8 MDM4 TP73 RPL15 NUDT22 LYRM7 ALG6
CKAP5 RPL3 SARNP BCS1L EIF3I ANKRD24 SYTL3 POLR1C RPL11 KCNH3 MAPK8IP3 RPS17 PRKCZ SLC25A14 PRSS41 DNAJC18 TGFA HECW2 HAUS2 CES5A TSHZ2 RUNDC1 FGFR3 GPR63 DTWD1
E4F1 CCDC3 ATXN7L3 MAPK12 TOMM20 CIAO1 HARBI1 DLGAP2 EEF1A2 WAC PTCH1 IGHMBP2 HTR1B BTBD2 ZNF512 GAS2L2 AIMP1 GPKOW SLTM C6orf141 LYG2 DNAI1 EPPIN-WFDC6 HTRA3 SPIRE1
ETFBKMT KYAT1 RLF UBR2 AMPD2 RPL30 UBR7 CCT2 SPATS2 PLEKHB1 MIF NSA2 MED26 PTCHD3 MIGA1 IL40 PLEKHA7 GRID2IP CHIC1 ACE2 CDC23 EDNRA TYW1 UNC5D PLCD1
ZNF148 AGAP2 CHCHD5 GAPDHS CNDP1 ECE1 LANCL1 PGAP3 SPMAP1 EIF3E TTN ANKRD6 HOXA5 ZNF319 LIMCH1 VPS13D MTREX ELP4 LRAT TP53BP1 VSX2 PFKP ADGRA1 ZMYND10 BCL2L2
ISX GSPT1 LDB3 RPL10 TBL2 TCF15 LDHC KIF14 RPL35A RPL19 H2BW2 MRPL24 FOXP3 RPS21 CCDC28A ZNF616 RBM41 NXPH4 DCST1 MUC5AC GPD1 HCRTR1 ZNF318 TBC1D8 KCNK15
PIAS4 RPS13 EIF3K CSNK1G1 NEUROG3 RNF222 PRR9 TAP1 LEMD3 ASCL3 HS3ST2 TSSK2 ELP3 ZNF267 HSPG2 CYP26B1 CX3CL1 DYNC2H1 APCS FMO2 POLR1D SGTB CLPX NUDCD3 ORC5
NAP1L1 TUBGCP4 EDIL3 DNAJC6 TSPYL2 SHROOM1 TMEM79 EIF4G3 YIPF2 CCDC167 NMT1 DBH UGT2B17 TMCC1 PTPRN2 SPEF1 RFFL UBE2Z SPATA7 SH2D4A CATSPER2 VHL COX7A2L PAXX RPL9
SH2D2A PAPOLB ZC3H14 NFATC4 TRIM23 S100PBP RPL18 B3GNT6 USH1C ATP9B POP4 TMEM231 ETV2 ZC3H6 INTU OPN4 MED30 DNAAF1 C1orf56 TREX2 CD300LD NSL1 C8orf58 RETN FOXO1
SLC38A9 CFAP96 SRL RPS27A NRARP EMSY APPL2 RPL23 CCDC117 POU3F3 ACY3 USP48 PBLD HELQ RPL37 HDAC1 RABGGTA KCTD2 SLC10A1 ZC3H10 TMEM200C HOXA1 SEMA3G HMMR PLRG1
PDK1 NECTIN2 MOBP RAD52 RPL7L1 TGFB2 WASHC3 RBMS2 SBSN RFTN2 EIF3G SSTR4 RBL2 FUT2 APBA3 DESI2 ZMYM3 MGARP P2RX6 SLC39A5 RPS6 TECPR2 BAG5 GIMAP7 UIMC1

Decreased expression (300):
SMARCB1 PPIA MED29 ALG1 NRP2 CREB3 RBM24 CHMP3 C19orf18 ACTR1B MED25 ILF3 PDHX DEFB119 CARS2 ERCC3 ZNF48 EXOC5 MED18 LARP4 CFDP1 UBE3C ANAPC1 RAB23 RNF41
TM2D3 SNX8 BZW1 INTS3 MAN1B1 MAP2K4 AHCYL2 LIPG NAA80 CAMK2N2 QSOX2 APBA1 THOC5 ZNF248 PGGHG RAD54L2 GMFB STUB1 ICAM4 SLC39A3 TRADD ATP6V1C1 AVEN DHX37 NEO1
CUBN LDLRAP1 SMARCA4 POLE4 PNMT THOC6 AAK1 MGAT1 LETM1 AIDA NCBP2 TSPAN33 WDR86 LRRC14 OXCT1 LMAN2L FZD3 NCDN UXS1 AMACR HNRNPL SLC22A5 EHBP1 POU3F2 MRFAP1
LRIG2 PRPF4 CCM2 NDUFA10 RPUSD1 GPRC5B ATP13A1 VPREB1 BRF2 RAB19 APIP SF3B4 MRPL15 SMYD2 PPP1R3E PRR12 INTS4 ASB6 UBAC1 PDP2 SEC61A2 HDAC10 DBNL UTP6 PATJ
EXT2 SEMA6C HSD17B4 ITGAE CERT1 ORC2 C2orf80 SENP2 ARFGAP2 DPP3 TAF9 ANAPC11 KCNAB3 TMEM63C BLOC1S6 NUBP2 TNS4 KLK6 RPS6KA3 APEX2 ZNF433 DCAF13 EPC1 CHML TOM1
SLC33A2 POLR2M VAC14 IPO13 TERF2 GATC MICAL2 LOC101928761 TBC1D13 POP7 CALB2 GLE1 COQ4 MAPDA UTP25 CDHR1 DDX55 PRSS27 SNX12 PTCD2 SAMD7 DLX2 PLXNA1 UNC13B CHCHD1
PGC TEPSIN ARL8B HSF1 STARD3NL NCBP1 SAFB ATXN1L HS2ST1 LIM2 STEEP1 GNAI2 PISD ORAI1 SNRPN OVCA2 EIF3B EIF1AX SLC25A4 UTF1 RAB17 PLPP2 CD22 EXOSC10 HCFC1
NRG2 PGF ECD FAM50A AIF1L GMEB1 IMPACT MAPK8 ALKBH7 ABCB10 CSF3 MRPL27 DUSP8 TOR2A HECTD2 ADD2 SDHB NBN LIN52 SACK1H SHLD1 SNX4 PPP1R16A SLC15A2 WASHC5
GRB2 CCDC91 RTN4RL1 ATIC CFAP20DC USP31 PLEKHJ1 PLXNB3 TNRC6C UBL5 TRIM6-TRIM34 CCDC166 ARL1 ADSL FAM174C NDUFAF2 ABCE1 NDUFA9 ZNF672 ENPP1 WARS2 MAPK10 RTN4IP1 IL17A SH3RF3
CABIN1 ZBTB37 TNFRSF21 GPR25 LRPPRC BRMS1 COQ10A GGA1 DNAJA2 SLC12A4 CTSD PHTF1 DDX56 ATP6V1G1 TDRD3 RBM14 ARHGAP27 GAS6 HS3ST1 EFNB1 MED8 CHRD PEX12 TRAPPC8 IMPA1
CALR FAF2 TOPORS GCN1 CYCS BICDL1 CDK7 CYP11A1 IDNK DIABLO TMEM65 TSPAN10 NCAN GCC2 DENR FAM20A NUDT15 CNDP2 CTNS NRXN1 SELENOI MYO9B SPDYA ABHD8 FBLIM1
POU4F2 PAPOLA RNF185 GLMP MEST MED19 MXRA8 PPM1L TFB2M TAPBPL PELO IP6K1 PEX1 CDK5 WDR36 ACSM2A EGLN2 FBXO46 SAP18 ELAVL4 NEFH LYZL4 L3MBTL3 ZNF771 EDEM3
